haca cm raw vs haca up, dataset: 48y7u
Homo sapiens, Enrichr library Enrichr Users Contributed Lists 2020

Set type: gene lists contributed by users
Resource: https://maayanlab.cloud/Enrichr

Genes (141):
- ABCB8 (ATP binding cassette subfamily B member 8)
- ABHD14A (abhydrolase domain containing 14A)
- ABHD4 (abhydrolase domain containing 4, N-acyl phospholipase B)
- ABHD5 (abhydrolase domain containing 5, lysophosphatidic acid acyltransferase)
- ACBD4 (acyl-CoA binding domain containing 4)
- ADAM15 (ADAM metallopeptidase domain 15)
- ADAM17 (ADAM metallopeptidase domain 17)
- ADAM9 (ADAM metallopeptidase domain 9)
- AGPS (alkylglycerone phosphate synthase)
- ALG9 (ALG9 alpha-1,2-mannosyltransferase)
- ANKRD13A (ankyrin repeat domain 13A)
- ANPEP (alanyl aminopeptidase, membrane)
- APMAP (adipocyte plasma membrane associated protein)
- ARFGAP1 (ARF GTPase activating protein 1)
- ARL8A (ARF like GTPase 8A)
- ARL8B (ARF like GTPase 8B)
- ASAH1 (N-acylsphingosine amidohydrolase 1)
- B4GALNT1 (beta-1,4-N-acetyl-galactosaminyltransferase 1)
- BAD (BCL2 associated agonist of cell death)
- BCL2L1 (BCL2 like 1)
- BNIP3L (BCL2 interacting protein 3 like)
- BSG (basigin (Ok blood group))
- BST2 (bone marrow stromal cell antigen 2)
- C1GALT1C1 (C1GALT1 specific chaperone 1)
- CCDC90B (coiled-coil domain containing 90B)
- CD109 (CD109 molecule)
- CD14 (CD14 molecule)
- CD55 (CD55 molecule (Cromer blood group))
- CD82 (CD82 molecule)
- CD99 (CD99 molecule (Xg blood group))
- CLN8 (CLN8 transmembrane ER and ERGIC protein)
- COQ9 (coenzyme Q9)
- COX6B1 (cytochrome c oxidase subunit 6B1)
- CYBA (cytochrome b-245 alpha chain)
- CYSTM1 (cysteine rich transmembrane module containing 1)
- DAD1 (defender against cell death 1)
- DDOST (dolichyl-diphosphooligosaccharide--protein glycosyltransferase non-catalytic subunit)
- DNASE1L1 (deoxyribonuclease 1 like 1)
- DPM3 (dolichyl-phosphate mannosyltransferase subunit 3, regulatory)
- EMC7 (ER membrane protein complex subunit 7)
- ETFDH (electron transfer flavoprotein dehydrogenase)
- EVA1B (eva-1 homolog B)
- FAM162A (family with sequence similarity 162 member A)
- FIS1 (fission, mitochondrial 1)
- FUBP3 (far upstream element binding protein 3)
- FUNDC2 (FUN14 domain containing 2)
- GDE1 (glycerophosphodiester phosphodiesterase 1)
- GGT5 (gamma-glutamyltransferase 5)
- GNB1 (G protein subunit beta 1)
- GNG10 (G protein subunit gamma 10)
- GNG12 (G protein subunit gamma 12)
- GNG2 (G protein subunit gamma 2)
- GNG5 (G protein subunit gamma 5)
- GNG5B (G protein subunit gamma 5B)
- GYPC (glycophorin C (Gerbich blood group))
- HERPUD1 (homocysteine inducible ER protein with ubiquitin like domain 1)
- HGSNAT (heparan-alpha-glucosaminide N-acetyltransferase)
- HRAS (HRas proto-oncogene, GTPase)
- HSPA13 (heat shock protein family A (Hsp70) member 13)
- HTATIP2 (HIV-1 Tat interactive protein 2)
- INF2 (inverted formin 2)
- INPP5A (inositol polyphosphate-5-phosphatase A)
- ITGB3 (integrin subunit beta 3)
- ITGB5 (integrin subunit beta 5)
- L2HGDH (L-2-hydroxyglutarate dehydrogenase)
- LMAN2 (lectin, mannose binding 2)
- LPL (lipoprotein lipase)
- LSS (lanosterol synthase)
- MAN2A1 (mannosidase alpha class 2A member 1)
- MBLAC2 (metallo-beta-lactamase domain containing 2)
- MBP (myelin basic protein)
- MFGE8 (milk fat globule EGF and factor V/VIII domain containing)
- MGAT5 (alpha-1,6-mannosylglycoprotein 6-beta-N-acetylglucosaminyltransferase)
- MIEN1 (migration and invasion enhancer 1)
- MOGS (mannosyl-oligosaccharide glucosidase)
- MOSPD2 (motile sperm domain containing 2)
- MRPL12 (mitochondrial ribosomal protein L12)
- MSI2 (musashi RNA binding protein 2)
- MSLN (mesothelin)
- MYOF (myoferlin)
- NAPG (NSF attachment protein gamma)
- NCEH1 (neutral cholesterol ester hydrolase 1)
- NDUFA3 (NADH:ubiquinone oxidoreductase subunit A3)
- NDUFAF2 (NADH:ubiquinone oxidoreductase complex assembly factor 2)
- NELFCD (negative elongation factor complex member C/D)
- NEU3 (neuraminidase 3)
- NFKB1 (nuclear factor kappa B subunit 1)
- NIPSNAP1 (nipsnap homolog 1)
- NT5E (5'-nucleotidase ecto)
- OCIAD1 (OCIA domain containing 1)
- P2RX7 (purinergic receptor P2X 7)
- PCYOX1 (prenylcysteine oxidase 1)
- PLA2G7 (phospholipase A2 group VII)
- PLAC8 (placenta associated 8)
- PLAU (plasminogen activator, urokinase)
- PLAUR (plasminogen activator, urokinase receptor)
- PLTP (phospholipid transfer protein)
- PNPLA8 (patatin like domain 8, phospholipase A2)
- PON2 (paraoxonase 2)
- PON3 (paraoxonase 3)
- PPIC (peptidylprolyl isomerase C)
- PPT1 (palmitoyl-protein thioesterase 1)
- PRNP (prion protein (Kanno blood group))
- PTRH2 (peptidyl-tRNA hydrolase 2)
- QKI (QKI, KH domain containing RNA binding)
- RABAC1 (Rab acceptor 1)
- RALA (RAS like proto-oncogene A)
- RAVER1 (ribonucleoprotein, PTB binding 1)
- RNASET2 (ribonuclease T2)
- RTN4IP1 (reticulon 4 interacting protein 1)
- SCAMP4 (secretory carrier membrane protein 4)
- SDC4 (syndecan 4)
- SDHD (succinate dehydrogenase complex subunit D)
- SFT2D3 (SFT2 domain containing 3)
- SIRT2 (sirtuin 2)
- SLC44A2 (solute carrier family 44 member 2 (CTL2 blood group))
- SLC4A7 (solute carrier family 4 member 7)
- SMIM20 (small integral membrane protein 20)
- SMPDL3B (sphingomyelin phosphodiesterase acid like 3B)
- SPCS1 (signal peptidase complex subunit 1)
- SPRY2 (sprouty RTK signaling antagonist 2)
- SRC (SRC proto-oncogene, non-receptor tyrosine kinase)
- STARD3NL (STARD3 N-terminal like)
- STXBP3 (syntaxin binding protein 3)
- TARDBP (TAR DNA binding protein)
- TEX264 (testis expressed 264, ER-phagy receptor)
- TIMM10B (translocase of inner mitochondrial membrane 10B)
- TMEM106C (transmembrane protein 106C)
- TMEM179B (transmembrane protein 179B)
- TMEM65 (transmembrane protein 65)
- TOMM20 (translocase of outer mitochondrial membrane 20)
- TOMM5 (translocase of outer mitochondrial membrane 5)
- TOMM7 (translocase of outer mitochondrial membrane 7)
- UBE2J1 (ubiquitin conjugating enzyme E2 J1)
- UBL3 (ubiquitin like 3)
- UPK1B (uroplakin 1B)
- UQCRB (ubiquinol-cytochrome c reductase binding protein)
- VAMP5 (vesicle associated membrane protein 5)
- VMA21 (vacuolar ATPase assembly factor VMA21)
- WBP2 (WW domain binding protein 2)
- YKT6 (YKT6 vesicular SNARE protein)
